Transcription factor: ZNF682 (zinc finger protein 682)
Species: Homo sapiens
Database: ChEA3 tissue library, liver
Content: genes co-expressed with the factor in samples of this tissue

Co-expressed genes (300):
MSS51, SRSF11, UBXN4, RP1-152L7.8, ZNF616, LUZP6, DCPH1, ZIK1, ATP5MGL, RP11-618M23.1, AC006539.6, RP11-707O23.5, RP11-157L3.11, RP11-97O12.3, TCAF1, B4GALT6, SIKE1, DNAJC8P1, RP11-3B7.7, ZKSCAN8P2, NLRP9, RPLP1P11, SKP2, RP11-68I18.2, GOT2P5,
YTHDC1, PPP1R21, RP11-440D17.2, RP11-346I3.2, RPF2P1, RP11-442P12.2, ZNF585B, MIER3, PRPF39, RP11-241K18.2, RP11-96F8.1, KPNA3, RP11-366M4.14, RPS26P45, UGT3A2, H2AZP5, SERPINA7, PHB1P5, AIMP1P1, DHRS4L1, AFDN, FABP7P1, LGR4, RP11-384C12.1, BSND,
RP5-892G5.2, GXYLT1, SAP18P3, RAP2C, ZNF823, GPHRA, RRAGB, PDCL3P4, ZNF826P, ZNF326, ZRANB3, AK4, KRT126P, ZFX, PITX2, RP11-810D13.1, HOOK3, PNISR, RPL23AP66, MFSD8, ZNF160, RP11-31H5.1, UBE4A, BIRC2, ZNF614,
RP11-57C19.6, FTH1P27, RGPD6, BEX5, ZNF334, CASD1, RP1-267D11.1, MROH7, RPL5P30, CACHD1, C5, TIA1, AC078899.3, MFSD6L, CDH2, TAS2R4, TESK2, ZNF189, DPRX, PRLHR, ZNF813, MAGI1, PWWP3B, TDP2, ZNF44,
FYRD1, HACD2, CLDN19, ZNF204P, RP11-89K10.2, OCLN, ARX, TRIM24, AFP, TAFA4, GSTA2, NT5C2, LAMA1, TMEM255A, ZNF329, PRKCE, WWC2, ZNF626, BBIP1, TRIM48, HNRNPCP8, AQP3, PGM3, KIAA1958, N4BP2,
RP11-98D18.7, PRKAB2, CAMK2D, FZD4, ZNF615, UNC93A, TCHHL1, KAT14, NR6A1, MYSM1, REEP1, LGSN, SEC24A, IDH1, RP11-512F24.1, AC006335.11, LARP1B, PLEKHH1, SYTL5, CA5BP1, RMND1, LL0XNC01-131B10.2, FLRT3, ELMOD2, ZNF224,
LNX2, RP11-802O23.4, TTC17, TCAIM, ANAPC4, MYO6, RP11-80N2.2, RP11-927P21.8, GOLGA6L4, GYG2, FAM220CP, RAD23B, RPS6KA3, SELENOV, POLI, MAN1A2, KLHL31, TMEM41B, NDUFA3P4, B4GALT4, SNX14, PCP4L1, ZNF821, CCNYL1, NCAPD2P1,
OR7E158P, AGL, SH3RF2, VN1R51P, PDE6A, SOS1, IHH, NAALAD2, SMARCA1, SUDS3P1, ZNF253, FLRT2, S100A13, USP51, SPMIP5, ZNF737, KLB, RP11-882I15.1, IGSF1, MRPL57P3, USP32P2, CCNT2, CTSV, NR2C1, ITLN2,
AC063976.2, RTL9, DDX53, RPL21P4, ZNF761, TENT4B, MRPS25, RP1-149A16.16, CCDC39, GPC3, ZNF711, RP11-223J15.2, APLP2, PARD6G, MAN2A1, JADE3, ADGRD1, RBM25, AL353662.1, RAB17, RCBTB1, FAAP24, RP11-72M10.4, RP11-253I19.4, RSPRY1,
ZNF486, FYB2, ST8SIA2, ZNF223, DSCAM, RP1-290I10.2, RP11-1281K21.3, GPR82, KCNK10, ANKRD20A1, TDRD7, NPIPB6, ZNF799, TMEM170A, FBXO11, RP11-109L13.1, ZNF177, SYT6, KCNJ16, DLGAP3, CDH1, CYP4F36P, RTL5, ZNF418, CAPN12,
TRIM71, TUT4, ERP44, FGB, PCDHA8, CEACAM22P, PAIP1P1, RCC2P6, DCAF5, OTX2, ZNF10, CIBAR2, CTPS2, STARD4, ASIC5, NUCLEOLINP1, PDIA5, CHST9, VCAM1, HELZ, GRIP1, RP11-420K14.1, RP11-488L18.4, SP3, IPO5P1,
ROBO2, SORCS1, DMD, CCDC85A, SMIM10L2A, RP11-430K21.2, TRIM3, MAPK8, ZNF155, CAPRIN2, METTL18, C2CD3, RP11-386G11.11, VSTM5, HNRNPA1P27, SEC63, MIS12, UGT3A1, ZNF419, MOB3B, TMEM215, MEX3C, ATP7B, CTC-422A18.1, CTD-2623N2.3
